KLHDC3
Homo sapiens, miEAA, miRTarBase mature

microRNAs (52):
hsa-miR-3173-3p, hsa-miR-29b-3p, hsa-miR-27b-3p, hsa-miR-4680-3p, hsa-miR-29c-3p, hsa-miR-181a-2-3p, hsa-miR-3691-5p, hsa-miR-6851-5p, hsa-miR-5196-5p, hsa-miR-6783-5p, hsa-miR-432-3p, hsa-miR-3165, hsa-miR-30b-3p, hsa-miR-6810-5p, hsa-miR-93-3p, hsa-miR-6891-5p, hsa-miR-24-3p, hsa-miR-5008-5p, hsa-miR-665, hsa-miR-6134, hsa-miR-6730-5p, hsa-miR-3925-5p, hsa-miR-4452, hsa-miR-3191-3p, hsa-miR-3144-5p,
hsa-miR-6800-3p, hsa-miR-3181, hsa-miR-4652-5p, hsa-miR-3179, hsa-miR-4766-5p, hsa-miR-27a-3p, hsa-miR-3919, hsa-miR-1193, hsa-miR-6780b-5p, hsa-miR-3663-3p, hsa-miR-6081, hsa-miR-4725-3p, hsa-miR-4271, hsa-miR-324-5p, hsa-miR-513a-5p, hsa-miR-4747-5p, hsa-miR-29a-3p, hsa-miR-3689d, hsa-miR-488-3p, hsa-miR-4286, hsa-miR-5681a, hsa-miR-20a-3p, hsa-miR-6501-3p, hsa-miR-877-3p, hsa-miR-6840-3p,
hsa-miR-646, hsa-miR-149-5p
